Organism: Homo sapiens
Source: Harmonizome dataset TargetScan Predicted Nonconserved microRNA Targets
Set type: microRNA
Association: target gene-microRNA associations predicted using nonconserved miRNA seed sequences
Measurement: association by computational motif search

Genes (359):
CST8, LMOD1, CLXN, SERPIND1, SEMA3A, ESR2, LHX9, E2F6, NCAPG2, DNAJB14, ZNF808, LILRA3, TGIF2LY, ZDHHC2, BTC, F8A1, TXNL4A, OPRM1, EXOC6, MAP10, PEG3, GCH1, PITPNM1, NDUFAF6, PRKAG3,
H2AP, TNFRSF10B, TMEM123, MTRF1L, KRT6A, DTL, EOLA1, LRFN5, LILRA1, KIF6, ETF1, GYS2, TFDP3, NBR1, TCFL5, KANK2, SSUH2, MARCHF8, ONECUT1, IRAK2, ALDH1A2, CLIP4, RNF182, EFCAB13, RRAGD,
SEL1L3, SOSTDC1, CCNG1, KRTAP1-5, MYCBP2, PLCB1, FECH, SEH1L, ZXDB, ZNF561-AS1, SCML2, EPPIN-WFDC6, ZNF107, ARL4A, PTPRK, DRC8, RNF19B, ECT2, ZNF143, BTAF1, C8A, KLHDC7B, SMCO1, HPS5, RASGRF2,
SPOCK2, TFDP1, CXADR, SLC26A4, EMCN, PHF19, STEEP1, SLC16A7, MTNAP1, SARNP, KIF11, TOX3, GINS3, TAFA5, USP48, ETS1, RUFY4, USH2A, ZKSCAN4, NOTCH2, SGPP1, FRMD6, PRKAG2, DACH1, TF,
PRELP, ANKRD33B, POLD4, CDC42EP3, TRAK1, ZEB2, UGDH, ZDHHC23, BORA, SLC28A3, LONP2, DOP1B, EMC1, NPHS2, RILP, FNDC3A, COA5, FANCF, ADCYAP1, SETD3, B4GALNT3, IL20RB, ARL4D, PRR27, PLPBP,
DSCC1, WLS, ELMO1, CNDP2, MRPL22, CLN3, FOXRED2, PRELID2, NLRP3, MRI1, COL6A1, BMERB1, PRDM15, NAMPT, PAX8, CLBA1, TBK1, DRC11, TRDMT1, PGPEP1, XKR9, SLC35G1, BRINP2, PDE3B, CA7,
KLHL40, ATP1B1, S100PBP, ZNF714, ANK2, DHX37, SOX2, GCSH, THSD7B, KMT2A, ANKRD34C, RIPOR2, MSN, GSTM3, SLC25A25, FAM227B, YWHAB, LIN54, ROCK1, DYNC1I2, RNF170, PCNX2, BTNL9, RUFY3, PLEK,
KRT20, DIAPH3, ZNF230, IDS, TAOK1, DAAM1, ADGRF3, RRN3, STC1, BACH1, MBNL3, MARS2, LRIT2, ALX4, UFL1, MALT1, CEP19, ZNF112, ADSS2, ANKLE2, CCDC88A, SLC9A2, PBX3, CBX5, TRIM6-TRIM34,
ZNF385B, C11orf58, G3BP2, TNFSF10, PCDHA12, PCDHA13, CAGE1, AKR1C4, SLC6A1, PCDHA10, UBE4A, PCDHAC2, FERMT2, PCDHA11, MCHR2, GPX5, UNC5B, PCDHAC1, TRIM34, OCLN, PCDHA9, PCDHA8, TBCK, HERC3, PCDHA2,
PCDHA3, PCDHA1, PCDHA6, PCDHA7, PCDHA4, PCDHA5, PAXBP1, MGAT4A, PLG, NIPAL3, PTPRD, RTL3, ZCCHC7, SCN1A, MYOCD, CDH19, ZFYVE27, HTR5A, POU2AF1, KCNS3, PGAP1, LRSAM1, RNASE6, TCAIM, MTTP,
NCAPH, SPCS2, APPL1, GOLT1B, PRL, SLC31A1, NRXN1, UBXN8, ADGRE3, TXNRD1, CHRNA2, QRSL1, TUFT1, FGF14, ELK4, LOC253044, FGL1, ALS2, ZNF562, AIMP1, PCTP, OTULINL, GANC, MAGOHB, RIMBP2,
PPM1E, GABRG2, RNF213, RBM41, PLCXD3, NMRK1, PFKFB2, RPAP3, PTGER3, C5orf22, TEFM, DIRAS3, GTF2H5, MOB3A, PSMF1, GUCY1A1, PADI3, TET1, SHISA9, CDH2, ZNF606, NFX1, MC2R, IL7, STARD3NL,
CSF1, ATP6V0D2, IAPP, NUPR2, AASDHPPT, PRRG1, ZNF695, MYEOV, USP43, ZHX1, DHTKD1, DLGAP1, SIK3, KITLG, CAMTA1, DUSP14, RAD51B, GRIA1, ACSM3, PLGLB2, WASF2, ASB4, PLGLB1, RGR, RLIG1,
TCAF2, GGH, M1AP, TMEM163, SPACA4, EYA3, KCNK10, FAM199X, TTC33, SLITRK2, MAL2, DRD2, TUBB1, ACAA1, YTHDC1, SULF1, RSBN1, NPHS1, IL17RD, TSGA10, HELZ, LDHB, ZNF845, AKR7A2, TIFA,
RTF1, PRKCB, TMEM17, RPAIN, IPO5, PIGK, UBE2A, SLC4A5, CTAGE1

Gene set: hsa-miR-490-5p
Link: http://www.targetscan.org/cgi-bin/targetscan/vert_70/targetscan.cgi?mirg=hsa-miR-490-5p
